Set: CUL1
Species: Homo sapiens
Database: Enrichr library BioPlex 2017
Set type: proteins that physically interact with the named protein or belong to its complex
Resource: http://bioplex.hms.harvard.edu/

Genes (36):
ARIH1, BTRC, CDK2, CKS1B, CRY1, CST6, DCX, DKK4, ECM1, EID1, FBXL14, FBXL15, FBXL5, FBXO17, FBXO34, FBXO4, FBXO40, FBXO42, FBXO44, FBXO6, FBXO7, FBXW7, GLMN, GNS, HAL,
IDS, KHDRBS2, NEFH, SERPINA12, SKP2, SMTNL2, SPANXN3, TINAG, TRAF1, TSC22D4, ZNF704
